Gene list: recombinational repair
Species: Homo sapiens
Database: Harmonizome dataset GO Biological Process Annotations 2015
Description: A DNA repair process that involves the exchange, reciprocal or nonreciprocal, of genetic material between the broken DNA molecule and a homologous region of DNA. (Gene Ontology, GO_0000725)
Link: http://amigo.geneontology.org/amigo/term/GO:0000725
Set type: biological process

Genes (71):
- CDC7 (cell division cycle 7)
- MDC1 (mediator of DNA damage checkpoint 1)
- HUS1 (HUS1 checkpoint clamp component)
- PALB2 (partner and localizer of BRCA2)
- APEX1 (apurinic/apyrimidinic endodeoxyribonuclease 1)
- PSMD14 (proteasome 26S subunit, non-ATPase 14)
- RAD54B (RAD54 homolog B)
- SWSAP1 (SWIM-type zinc finger 7 associated protein 1)
- RAD51AP1 (RAD51 associated protein 1)
- AP5Z1 (adaptor related protein complex 5 subunit zeta 1)
- MEIOB (meiosis specific with OB-fold)
- REC8 (REC8 meiotic cohesin complex component)
- CDC45 (cell division cycle 45)
- RAD51D (RAD51 paralog D)
- RAD54L (RAD54 like)
- RAD51C (RAD51 paralog C)
- GEN1 (GEN1 structure-specific endonuclease)
- XRCC3 (X-ray repair cross complementing 3)
- ERCC4 (ERCC excision repair 4, endonuclease catalytic subunit)
- RAD51B (RAD51 paralog B)
- UBE2N (ubiquitin conjugating enzyme E2 N)
- MORF4L1 (mortality factor 4 like 1)
- SMC5 (structural maintenance of chromosomes 5)
- RAD21L1 (RAD21 cohesin complex component like 1)
- FAN1 (FANCD2 and FANCI associated nuclease 1)
- BRCA2 (BRCA2 DNA repair associated)
- POLN (DNA polymerase nu)
- MCM8 (minichromosome maintenance 8 homologous recombination repair factor)
- MCM9 (minichromosome maintenance 9 homologous recombination repair factor)
- ATR (ATR checkpoint kinase)
- SPIDR (scaffold protein involved in DNA repair)
- NABP1 (nucleic acid binding protein 1)
- SLX4 (SLX4 structure-specific endonuclease subunit)
- PRKDC (protein kinase, DNA-activated, catalytic subunit)
- YY1 (YY1 transcription factor)
- RAD51 (RAD51 recombinase)
- RPA1 (replication protein A1)
- SEM1 (SEM1 26S proteasome subunit)
- NSMCE2 (NSE2 SUMO ligase component of SMC5/6 complex)
- RHNO1 (RAD9-HUS1-RAD1 interacting nuclear orphan 1)
- RPA3 (replication protein A3)
- SFPQ (splicing factor proline and glutamine rich)
- SWI5 (SWI5 homologous recombination repair protein)
- SMC6 (structural maintenance of chromosomes 6)
- BRCA1 (BRCA1 DNA repair associated)
- HUS1B (HUS1 checkpoint clamp component B)
- INO80 (INO80 complex ATPase subunit)
- RBBP8 (RB binding protein 8, endonuclease)
- ZSWIM7 (zinc finger SWIM-type containing 7)
- ATM (ATM serine/threonine kinase)
- RPA2 (replication protein A2)
- SFR1 (SWI5 dependent homologous recombination repair protein 1)
- H2AX (H2A.X variant histone)
- XRCC2 (X-ray repair cross complementing 2)
- MRE11 (MRE11 double strand break repair nuclease)
- RAD52 (RAD52 DNA repair protein)
- WDR48 (WD repeat domain 48)
- MTOR (mechanistic target of rapamycin kinase)
- ZFYVE26 (zinc finger FYVE-type containing 26)
- TP53BP1 (tumor protein p53 binding protein 1)
- NABP2 (nucleic acid binding protein 2)
- LIG1 (DNA ligase 1)
- NBN (nibrin)
- AP5S1 (adaptor related protein complex 5 subunit sigma 1)
- MMS22L (MMS22 like, DNA repair protein)
- TONSL (tonsoku like, DNA repair protein)
- SMG1 (SMG1 nonsense mediated mRNA decay associated PI3K related kinase)
- BLM (BLM RecQ like helicase)
- RAD50 (RAD50 double strand break repair protein)
- KASH5 (KASH domain containing 5)
- HELQ (helicase, POLQ like)
